protein-folding chaperone binding
Saccharomyces cerevisiae S288C, Gene Ontology annotations

Binding to a chaperone protein, a class of proteins that bind to nascent or unfolded polypeptides and ensure correct folding or transport.

Identifier: GO:0051087
Synonyms: chaperone protein binding
Parent terms: is a protein binding
Child terms with annotated genes: Hsp70 protein binding (8)
Aspect: molecular function
Evidence codes: IBA biological aspect of ancestor; IDA direct assay; IEA electronic annotation; IGI genetic interaction; IMP mutant phenotype; IPI physical interaction; ISS sequence or structural similarity

Genes annotated directly (26):
- EMC3 (ER membrane complex subunit EMC3): enables, IDA PMID:29809151
- TIM44 (protein translocase subunit TIM44): enables, IMP PMID:11344168; IPI with SSC1 (has input SSC1) PMID:7809127; IEA; IBA
- JEM1 (Jem1p): enables, IGI with SCJ1 PMID:9148890; IBA
- YKE2 (tubulin-binding prefolding complex subunit YKE2): enables, IBA
- SNL1 (Snl1p): enables, IEA
- TAH1 (Tah1p): enables, IMP PMID:15766533; IPI with HSP82 (has input HSP82) PMID:15766533; IDA PMID:18412542
- BTN2 (Btn2p): enables, IPI with SIS1 (has input SIS1) PMID:22718905
- AIM29 (Aim29p): enables, IDA (has input ZPR1) PMID:37597513
- HSP60 (chaperone ATPase HSP60): enables, IPI with HSP10 (has input HSP10) PMID:9256426; IBA
- SSZ1 (ribosome-associated complex protein SSZ1): enables, IPI with ZUO1 PMID:11274393
- SIS1 (type II HSP40 co-chaperone SIS1): enables, IBA
- HCH1 (Hch1p): enables, IDA PMID:12504007; IEA
- SCJ1 (Scj1p): enables, IMP PMID:9817751; IBA
- CUR1 (Cur1p): enables, IPI with SIS1 (has input SIS1) PMID:22718905
- DJP1 (Djp1p): enables, ISS PMID:9679141
- SGT1 (co-chaperone SGT1): enables, IDA PMID:16945921; IDA (part of protein quality control for misfolded or incompletely synthesized proteins; occurs in endoplasmic reticulum) PMID:34192536; IDA (part of protein quality control for misfolded or incompletely synthesized proteins; occurs in cytosol) PMID:34192536; IEA
- ZIM17 (Zim17p): enables, IDA PMID:15719019
- JAC1 (J-type chaperone JAC1): enables, IMP PMID:11278728; IEA
- IDS2 (Ids2p): enables, IDA (part of protein folding; has input HSC82) PMID:30516470
- HSP104 (chaperone ATPase HSP104): enables, IDA PMID:9674429; IBA
- HSP10 (Hsp10p): enables, IPI with HSP60 (has input HSP60) PMID:9256426; IBA
- SBA1 (Hsp90 cochaperone SBA1): enables, IMP PMID:9632755; IPI with HSP82 (has input HSP82) PMID:9632755; IBA
- MGE1 (mitochondrial nucleotide exchange factor MGE1): enables, IEA
- TCM62 (Tcm62p): enables, IBA
- AHA1 (Aha1p): enables, IDA PMID:12504007; IEA
- ASA1 (Asa1p): enables, IDA (part of protein stabilization; part of positive regulation of mitotic DNA damage checkpoint; has input SGD:S000217986) PMID:28827813

Further genes annotated to more specific terms (7):
- XDJ1 (Xdj1p)
- ZUO1 (zuotin)
- YDJ1 (type I HSP40 co-chaperone YDJ1)
- CNS1 (HSP70/90 family co-chaperone CNS1)
- SGT2 (Sgt2p)
- STI1 (Hsp90 cochaperone STI1)
- APJ1 (Apj1p)
